GO term: regulation of MAP kinase activity
Species: Canis lupus familiaris
Database: Gene Ontology annotations
Description: Any process that modulates the frequency, rate or extent of MAP kinase activity.
Identifier: GO:0043405
Synonyms: Regulation of MAPK activity; regulation of mitogen activated protein kinase activity; regulation of mitogen-activated protein kinase activity
Parent terms: is a regulation of protein serine/threonine kinase activity
Child terms with annotated genes: positive regulation of MAP kinase activity (1); negative regulation of MAP kinase activity (1); regulation of JUN kinase activity (1)
Aspect: biological process
Evidence codes: ISS sequence or structural similarity

Genes annotated directly (1):
- TRIB2 (tribbles pseudokinase 2): involved in, ISS

Further genes annotated to more specific terms (2):
AIDA, PDGFB
